# sick

Organism: Caenorhabditis elegans
Source: WormBase phenotype annotations

Animals exhibit some combination of abnormal features relating to size, movement, body integrity, pigmentation, viability, fertility etc.

Genes whose perturbation gives this phenotype (710):
- cap-2: (RNAi) WBPaper00024497; (RNAi) WBPaper00029258
- rpb-2: (RNAi) WBPaper00005654
- msp-77: (RNAi) WBPaper00004651
- div-1: (RNAi) WBPaper00029258
- mir-1832.1: (RNAi) WBPaper00029258
- dpm-3: (RNAi) WBPaper00004651
- sec-10 (Exocyst complex component 5): (RNAi) WBPaper00029258
- rpl-7A: (RNAi) WBPaper00005654
- prp-3: (RNAi) WBPaper00005654
- gbf-1: (RNAi) WBPaper00005654
- apm-1: (RNAi) WBPaper00024497; (RNAi) WBPaper00064339
- swsn-1: (RNAi) WBPaper00029258
- pbs-1: (RNAi) WBPaper00005654
- gogo-1: (RNAi) WBPaper00029258
- skr-2: (RNAi) WBPaper00029258
- jun-1: (RNAi) WBPaper00029258
- rps-14: (RNAi) WBPaper00005654
- pbo-1: (allele) WBPaper00048801
- F56F11.4: (RNAi) WBPaper00029258
- hrpa-1: (RNAi) WBPaper00005654; (RNAi) WBPaper00032287
- F25E5.1 (BTB domain-containing protein): (RNAi) WBPaper00004651
- algn-2: (RNAi) WBPaper00005654
- Y38E10A.24: (RNAi) WBPaper00005654
- F30A10.9: (RNAi) WBPaper00004651
- C15C8.7: (RNAi) WBPaper00024497
- copb-1: (RNAi) WBPaper00005654
- ceh-51: (RNAi) WBPaper00029258
- fars-1: (RNAi) WBPaper00064339
- rtfo-1: (RNAi) WBPaper00004651; (RNAi) WBPaper00029258
- msp-50: (RNAi) WBPaper00004651
- clec-1: (RNAi) WBPaper00029258
- rps-27A: (RNAi) WBPaper00005654
- mes-6: (RNAi) WBPaper00005654
- cav-1 (Caveolin;Caveolin-1): (RNAi) WBPaper00026635
- mrpl-40 (Large ribosomal subunit protein mL40): (RNAi) WBPaper00029258
- rotr-1: (RNAi) WBPaper00004651
- rpn-7: (RNAi) WBPaper00005654
- K12B6.8: (allele) WB:WBVar00252616
- cki-1: (RNAi) WBPaper00029258
- K09H9.7: (RNAi) WBPaper00031057
- C50F4.6: (RNAi) WBPaper00029258
- C05C12.1: (RNAi) WBPaper00004651
- fah-1: (RNAi) WBPaper00024497
- rpl-14: (RNAi) WBPaper00064339
- rps-12: (RNAi) WBPaper00005654
- eelo-2: (RNAi) WBPaper00004651
- C32E12.4: (RNAi) WBPaper00004651
- F25H8.2: (RNAi) WBPaper00004651
- stl-1: (RNAi) WBPaper00029258
- gpch-1: (RNAi) WBPaper00032287
- his-32: (RNAi) WBPaper00024497
- ced-10: (RNAi) WBPaper00029258
- clpf-1: (RNAi) WBPaper00029258
- snpc-3.4: (RNAi) WBPaper00029258
- mec-7: (RNAi) WBPaper00029258
- fnta-1: (RNAi) WBPaper00029258
- ykt-6: (RNAi) WBPaper00005654; (RNAi) WBPaper00024497
- smk-1: (RNAi) WBPaper00029258
- lin-49: (allele) WB:WBVar00248947
- pat-6: (RNAi) WBPaper00024497
- rike-1: (RNAi) WBPaper00005654
- snr-4: (RNAi) WBPaper00005654; (RNAi) WBPaper00032287
- K07B1.7: (RNAi) WBPaper00004651
- dhs-3 (Protein dhs-3): (RNAi) WBPaper00004651
- gon-14: (RNAi) WBPaper00029258
- pbs-4: (RNAi) WBPaper00064339
- imph-1: (RNAi) WBPaper00004651
- ehbp-1: (allele) WB:WBVar00251396
- F30A10.2: (RNAi) WBPaper00024497
- ppcd-1: (RNAi) WBPaper00004651
- sec-24.1: (RNAi) WBPaper00005654
- dnc-1: (RNAi) WBPaper00005654
- eif-1.A: (RNAi) WBPaper00024497
- fld-1: (RNAi) WBPaper00004651
- F10E7.9: (RNAi) WBPaper00005654
- subs-4: (RNAi) WBPaper00029258
- lin-40: (RNAi) WBPaper00029258
- T04A8.7: (RNAi) WBPaper00024497
- Y111B2A.12: (RNAi) WBPaper00004651
- trr-1: (RNAi) WBPaper00005654
- Y116A8C.50: (RNAi) WBPaper00005654
- doxa-1: (allele) WBPaper00041607
- stn-1 (Syntrophin-1): (RNAi) WBPaper00004651
- cct-6 (T-complex protein 1 subunit zeta): (RNAi) WBPaper00005654
- gldi-11: (RNAi) WBPaper00005654
- syf-3: (RNAi) WBPaper00005654
- clsp-1: (RNAi) WBPaper00029258
- B0511.6: (RNAi) WBPaper00064339
- Y71F9AM.8: (RNAi) WBPaper00004651
- rde-4: (allele) WBPaper00044603
- gsp-2: (RNAi) WBPaper00024497; (RNAi) WBPaper00029258
- dhcr-7: (RNAi) WBPaper00005654
- Y48A6C.4: (RNAi) WBPaper00005654
- dcn-1: (RNAi) WBPaper00029258
- let-526 (ARID domain-containing protein): (RNAi) WBPaper00029258
- pmk-2: (RNAi) WBPaper00029258
- W04D2.4: (RNAi) WBPaper00004651
- uaf-1 (Splicing factor U2AF 65 kDa subunit): (RNAi) WBPaper00029258
- rhgf-3: (RNAi) WBPaper00004651
- mdt-10: (RNAi) WBPaper00029258
- H06I04.8: (RNAi) WBPaper00005654
- nstp-3: (RNAi) WBPaper00029258
- T20B12.3: (RNAi) WBPaper00026635
- mcm-3AP: (RNAi) WBPaper00024497
- ntl-3: (RNAi) WBPaper00029258
- inf-1: (RNAi) WBPaper00031057
- gls-1 (Germline survival defective-1): (RNAi) WBPaper00029258
- K04C2.5: (RNAi) WBPaper00004651
- tpst-1: (RNAi) WBPaper00029258
- cyh-1: (RNAi) WBPaper00005654
- lon-1: (RNAi) WBPaper00004651
- F55F8.3: (RNAi) WBPaper00004651; (RNAi) WBPaper00064339
- arx-7: (RNAi) WBPaper00004651; (RNAi) WBPaper00029258
- rpn-5: (RNAi) WBPaper00029258
- mrpl-28 (Large ribosomal subunit protein bL28m): (RNAi) WBPaper00004651
- lsy-12 (Histone acetyltransferase lsy-12): (allele) WBPaper00030973
- let-522 (uncharacterized protein): (RNAi) WBPaper00029258
- riok-1: (RNAi) WBPaper00004402
- F30A10.13: (RNAi) WBPaper00024497
- 21ur-12960 (ncRNA): (allele) WBPaper00032450
- snap-1: (RNAi) WBPaper00005654
- B0412.6: (RNAi) WBPaper00005654
- clec-178: (RNAi) WBPaper00029258
- F37A4.6: (RNAi) WBPaper00029258
- Y38E10A.33: (RNAi) WBPaper00005654
- cogc-3: (RNAi) WBPaper00004651
- wbp-4: (RNAi) WBPaper00004651; (RNAi) WBPaper00029258
- tlk-1: (RNAi) WBPaper00026635
- H06I04.9: (RNAi) WBPaper00005654
- natc-1 (Protein MAK10 homolog): (RNAi) WBPaper00005654
- sluh-7 (Pre-mRNA-splicing factor SLU7): (RNAi) WBPaper00024497; (RNAi) WBPaper00029258
- ppfr-4: (RNAi) WBPaper00029258
- nhr-51: (RNAi) WBPaper00004651
- T07F8.4: (RNAi) WBPaper00029258
- rig-1: (RNAi) WBPaper00004651
- lsm-7: (RNAi) WBPaper00004651
- wve-1: (RNAi) WBPaper00029258
- ppk-1: (RNAi) WBPaper00024497; (RNAi) WBPaper00064339
- snr-1: (RNAi) WBPaper00005654; (RNAi) WBPaper00032287
- R02F2.7: (RNAi) WBPaper00029258
- Y48B6A.13: (RNAi) WBPaper00004651
- mrps-2: (RNAi) WBPaper00005654
- kin-10: (RNAi) WBPaper00029258
- egl-7: (allele) WB:WBVar00089605
- sdz-24: (RNAi) WBPaper00024497; (RNAi) WBPaper00029258
- abce-1: (RNAi) WBPaper00029258
- mtm-3 (Phosphatidylinositol-3,5-bisphosphate 3-phosphatase MTMR3): (RNAi) WBPaper00024497
- eftu-2: (RNAi) WBPaper00005654
- F56D2.2: (RNAi) WBPaper00031057
- Y71F9AM.11 (Conserved secreted protein): (RNAi) WBPaper00004651
- lin-66: (RNAi) WBPaper00029258
- dsh-2: (RNAi) WBPaper00005599
- cct-5: (RNAi) WBPaper00005654
- sig-7: (RNAi) WBPaper00029258
- mog-4: (RNAi) WBPaper00024497
- syf-2: (RNAi) WBPaper00024497; (RNAi) WBPaper00029258
- best-24 (Bestrophin homolog 24): (RNAi) WBPaper00026635
- ZK686.3: (RNAi) WBPaper00029258
- uba-1 (E1 ubiquitin-activating enzyme): (RNAi) WBPaper00004651; (RNAi) WBPaper00005654
- egl-45: (RNAi) WBPaper00005654
- nath-10: (RNAi) WBPaper00064339
- dpm-1: (RNAi) WBPaper00040722
- smap-1: (RNAi) WBPaper00005654
- smr-1: (RNAi) WBPaper00029258
- inx-16: (allele) WB:WBVar00250573
- T25C12.11: (RNAi) WBPaper00004651
- pars-2: (RNAi) WBPaper00004402
- cbp-1: (allele) WBPaper00026863; (RNAi) WBPaper00005654
- F29B9.5 (Thioredoxin domain-containing protein): (RNAi) WBPaper00004651
- stim-1: (RNAi) WBPaper00024497
- vha-19: (RNAi) WBPaper00005654
- mrps-9: (RNAi) WBPaper00024497; (RNAi) WBPaper00029258
- ssp-10: (RNAi) WBPaper00004651
- rpl-7: (RNAi) WBPaper00064339
- csn-4: (RNAi) WBPaper00029258
- syd-9: (RNAi) WBPaper00029258
- icd-2 (Nascent polypeptide-associated complex subunit alpha): (RNAi) WBPaper00064339
- ears-2: (RNAi) WBPaper00029258
- teg-4: (RNAi) WBPaper00024497; (RNAi) WBPaper00029258
- mat-1 (Cell division cycle protein 27 homolog): (RNAi) WBPaper00029258
- hpo-18: (RNAi) WBPaper00029258
- isw-1: (RNAi) WBPaper00029258
- nprt-1: (RNAi) WBPaper00029258
- exos-8: (RNAi) WBPaper00004651
- cdc-48.1: (RNAi) WBPaper00026635
- F55F8.2: (RNAi) WBPaper00031057
- tin-9.1: (RNAi) WBPaper00024877
- gei-4: (RNAi) WBPaper00024497
- klp-16: (RNAi) WBPaper00036429
- unc-50: (allele) WBPaper00000484
- rps-21 (Small ribosomal subunit protein eS21): (RNAi) WBPaper00005654
- rpsa-1: (RNAi) WBPaper00005654
- pas-6: (RNAi) WBPaper00005654
- ccr-4: (RNAi) WBPaper00026635
- dnj-10: (RNAi) WBPaper00004651
- vhp-1: (RNAi) WBPaper00004651
- lin-41: (RNAi) WBPaper00006395
- sgt-1: (RNAi) WBPaper00029258
- copb-2: (RNAi) WBPaper00005654
- dohh-1: (RNAi) WBPaper00004651; (RNAi) WBPaper00036429
- F54C9.9: (RNAi) WBPaper00004651; (RNAi) WBPaper00029258
- pas-4: (RNAi) WBPaper00064339
- lsy-6: (allele) WBPaper00030973
- W05F2.4: (RNAi) WBPaper00029258
- rpl-13 (Large ribosomal subunit protein eL13): (RNAi) WBPaper00024497; (RNAi) WBPaper00064339
- F38A1.8: (RNAi) WBPaper00005654
- cash-1: (RNAi) WBPaper00029258
- Y38C1AA.7: (RNAi) WBPaper00004651
- alg-1 (Protein argonaute-1): (allele) WBPaper00029211
- rps-3: (RNAi) WBPaper00005654
- egl-43: (RNAi) WBPaper00024497
- sqv-5: (RNAi) WBPaper00025169
- F10E7.5: (RNAi) WBPaper00005654
- usp-39 (Ubiquitin carboxyl-terminal hydrolase 39): (RNAi) WBPaper00005654
- let-805: (RNAi) WBPaper00005654
- skr-17: (RNAi) WBPaper00029258
- dpy-27: (allele) WB:WBVar00241506
- F32D8.5: (RNAi) WBPaper00004651
- ant-1.3 (ADP/ATP translocase): (RNAi) WBPaper00029258
- rad-23: (RNAi) WBPaper00004651
- crb-1: (RNAi) WBPaper00040284
- sld-2: (RNAi) WBPaper00029258
- dss-1: (RNAi) WBPaper00024497
- col-35: (RNAi) WBPaper00024497; (RNAi) WBPaper00029258
- E04F6.4: (RNAi) WBPaper00029258
- Y41E3.1: (RNAi) WBPaper00004651
- gfi-2 (ANK_REP_REGION domain-containing protein): (RNAi) WBPaper00029258
- Y24D9A.9: (RNAi) WBPaper00005654
- dgtr-1: (RNAi) WBPaper00029258
- C15A11.2: (RNAi) WBPaper00024497; (RNAi) WBPaper00029258
- Y59A8A.8: (RNAi) WBPaper00004651; (RNAi) WBPaper00029258
- let-711: (RNAi) WBPaper00005654
- hsp-1: (RNAi) WBPaper00026635
- kle-2: (allele) WBPaper00032450; (allele) WB:WBVar00250792
- tln-1: (RNAi) WBPaper00005654; (RNAi) WBPaper00064339
- ptr-2: (RNAi) WBPaper00004651
- fath-1: (RNAi) WBPaper00004651
- knl-3: (RNAi) WBPaper00029258
- ifg-1: (RNAi) WBPaper00004651
- rde-1: (allele) WBPaper00044603
- rps-28: (RNAi) WBPaper00005654
- T01H3.11: (RNAi) WBPaper00029258
- etr-1: (RNAi) WBPaper00029258
- Y24D9A.10: (RNAi) WBPaper00005654
- dnsn-1: (RNAi) WBPaper00029258
- rps-8: (RNAi) WBPaper00005654
- F27C1.4: (RNAi) WBPaper00004651
- glit-1: (RNAi) WBPaper00024924
- dpy-2: (RNAi) WBPaper00040284
- F53A3.7: (RNAi) WBPaper00004651
- tnt-2: (RNAi) WBPaper00026635
- umps-1: (allele) WBPaper00000565
- gtnt-39: (RNAi) WBPaper00029258
- ZK856.11: (RNAi) WBPaper00029258
- tif-1A: (RNAi) WBPaper00029258
- rpn-3: (RNAi) WBPaper00005654
- pal-1 (Homeobox protein pal-1): (RNAi) WBPaper00004651
- rpl-38: (RNAi) WBPaper00029258
- fbxb-41: (RNAi) WBPaper00029258
- capg-2: (allele) WBPaper00032450
- Y57A10A.27: (RNAi) WBPaper00004651; (RNAi) WBPaper00029258
- K11D9.5: (RNAi) WBPaper00005654; (RNAi) WBPaper00024497
- ubc-19: (RNAi) WBPaper00004651
- rab-10: (RNAi) WBPaper00024497; (RNAi) WBPaper00029258
- src-2: (RNAi) WBPaper00029258
- mars-2: (RNAi) WBPaper00004651
- icd-1: (RNAi) WBPaper00005654
- W09G12.7: (RNAi) WBPaper00004651
- srpa-68 (Signal recognition particle subunit SRP68): (RNAi) WBPaper00024497
- unc-32 (V-type proton ATPase 116 kDa subunit a 1): (RNAi) WBPaper00005654
- rpl-12: (RNAi) WBPaper00005654
- ceh-91: (RNAi) WBPaper00024497
- F28D1.13: (RNAi) WBPaper00005654
- K12H4.3: (RNAi) WBPaper00024497
- T12C9.7: (RNAi) WBPaper00004651
- rbpl-1: (RNAi) WBPaper00029085
- T01C3.11: (RNAi) WBPaper00005654
- stip-1: (RNAi) WBPaper00024497; (RNAi) WBPaper00029258; (RNAi) WBPaper00032287
- dre-1: (RNAi) WBPaper00029258
- act-2: (RNAi) WBPaper00024497
- let-60 (Ras protein let-60): (RNAi) WBPaper00029258
- F54E7.10: (RNAi) WBPaper00005654
- rod-1: (RNAi) WBPaper00004651
- fbf-2: (RNAi) WBPaper00029258
- K08D12.3: (RNAi) WBPaper00005654
- ftt-2: (RNAi) WBPaper00029258
- eef-2: (RNAi) WBPaper00064339
- gsox-1: (RNAi) WBPaper00004651
- snrp-40.2: (RNAi) WBPaper00004651; (RNAi) WBPaper00036429
- swsn-3: (RNAi) WBPaper00005654
- F10D7.5: (RNAi) WBPaper00004651
- zfp-2: (RNAi) WBPaper00029258
- let-630: (RNAi) WBPaper00064339
- rpl-23A.1: (RNAi) WBPaper00024924
- gtl-1: (RNAi) WBPaper00004651
- T26E3.4: (RNAi) WBPaper00004651
- rps-3A: (RNAi) WBPaper00005654
- sbp-1: (RNAi) WBPaper00005654; (RNAi) WBPaper00029258
- xpo-2: (RNAi) WBPaper00006395; (RNAi) WBPaper00024497
- Y39B6A.3: (RNAi) WBPaper00004651
- hrpf-2: (RNAi) WBPaper00004651
- adm-4: (RNAi) WBPaper00004651
- col-17: (RNAi) WBPaper00024497
- vha-11: (RNAi) WBPaper00005654
- cdt-2: (RNAi) WBPaper00004651; (RNAi) WBPaper00029258
- arx-3: (RNAi) WBPaper00029258
- tag-335: (RNAi) WBPaper00024497
- act-5: (RNAi) WBPaper00004651; (RNAi) WBPaper00026635
- T26G10.1: (RNAi) WBPaper00031057
- kbp-4: (RNAi) WBPaper00029258
- pod-2: (RNAi) WBPaper00005654
- xpd-1: (RNAi) WBPaper00031057
- F35G12.5: (RNAi) WBPaper00029258
- pbs-7: (RNAi) WBPaper00064339
- rps-15: (RNAi) WBPaper00029008; (RNAi) WBPaper00064339
- ify-1: (RNAi) WBPaper00005654
- ddx-23: (RNAi) WBPaper00005654
- lin-3: (RNAi) WBPaper00029258
- skp-1: (RNAi) WBPaper00005654; (RNAi) WBPaper00032287
- C52D10.3: (RNAi) WBPaper00029258
- eif-2alpha: (RNAi) WBPaper00064339
- Y95D11A.1: (RNAi) WBPaper00029258
- let-70: (RNAi) WBPaper00024497; (RNAi) WBPaper00029258
- vha-5: (RNAi) WBPaper00024497
- gna-2: (RNAi) WBPaper00029258
- ddx-17: (RNAi) WBPaper00031057
- pry-1: (RNAi) WBPaper00029258
- T19B10.2: (RNAi) WBPaper00029258
- rpl-8: (RNAi) WBPaper00005654
- noah-2: (RNAi) WBPaper00005654
- col-48: (RNAi) WBPaper00029258
- leo-1: (RNAi) WBPaper00029258
- nars-1 (Asparagine--tRNA ligase, cytoplasmic): (RNAi) WBPaper00064339
- vha-1: (RNAi) WBPaper00005654
- mrpl-42: (RNAi) WBPaper00004651
- cct-1 (T-complex protein 1 subunit alpha): (RNAi) WBPaper00005654
- F13E6.2: (RNAi) WBPaper00029258
- rbm-22: (RNAi) WBPaper00029258
- smc-4: (allele) WBPaper00032450
- hrpr-1: (RNAi) WBPaper00024497
- rsp-8: (RNAi) WBPaper00029258
- snap-29: (RNAi) WBPaper00005654
- gsp-1: (RNAi) WBPaper00029258
- bop-1: (RNAi) WBPaper00004651
- pcf-11: (RNAi) WBPaper00005654
- paa-1: (RNAi) WBPaper00024497
- tat-5: (allele) WBPaper00032450
- H41C03.1 (CRAL-TRIO domain-containing protein): (RNAi) WBPaper00005654
- let-607: (RNAi) WBPaper00024497
- spt-5: (RNAi) WBPaper00005654
- rbm-39: (RNAi) WBPaper00029258
- pole-2: (RNAi) WBPaper00029258
- imb-3: (RNAi) WBPaper00064339
- unc-104: (allele) WB:WBVar00241554
- syx-18: (RNAi) WBPaper00005654
- F52C6.3: (RNAi) WBPaper00029258
- ima-3: (RNAi) WBPaper00004711
- K04C2.2: (RNAi) WBPaper00004651
- srxa-6: (RNAi) WBPaper00033449
- rps-20: (RNAi) WBPaper00064339
- snr-3: (RNAi) WBPaper00005654; (RNAi) WBPaper00032287
- rps-18: (RNAi) WBPaper00005654
- ceh-32: (RNAi) WBPaper00004651; (RNAi) WBPaper00029258
- ztf-3 (C2H2-type domain-containing protein): (RNAi) WBPaper00004651
- nhr-52 (Nuclear hormone receptor family member nhr-52): (RNAi) WBPaper00004651
- F32D8.13: (RNAi) WBPaper00004651
- rpl-19: (RNAi) WBPaper00064339
- clk-2: (RNAi) WBPaper00004651
- lev-11: (RNAi) WBPaper00024497
- cbp-3 (histone acetyltransferase): (RNAi) WBPaper00024497; (RNAi) WBPaper00029258
- ztf-8: (RNAi) WBPaper00004651; (RNAi) WBPaper00036429
- mir-8205: (RNAi) WBPaper00029258
- pygo-1: (RNAi) WBPaper00005654
- rps-10: (RNAi) WBPaper00064339
- F58B3.4 (NUC153 domain-containing protein): (RNAi) WBPaper00004651
- capg-1 (Condensin complex subunit capg-1): (allele) WBPaper00032450
- rsr-2 (SRRM2 protein homolog rsr-2): (RNAi) WBPaper00029258
- erfa-3: (RNAi) WBPaper00024497
- ncbp-1: (RNAi) WBPaper00024497; (RNAi) WBPaper00064339
- mag-1: (RNAi) WBPaper00029258
- ZC247.1: (RNAi) WBPaper00004651
- T01H3.2: (RNAi) WBPaper00029258
- F33D11.10: (RNAi) WBPaper00029258; (RNAi) WBPaper00031057
- C03H5.10: (RNAi) WBPaper00064339
- ZK1240.1: (RNAi) WBPaper00004651
- vha-16 (V-type proton ATPase subunit): (RNAi) WBPaper00064339
- cul-1: (RNAi) WBPaper00029258
- nfu-1: (RNAi) WBPaper00005654
- pat-10: (RNAi) WBPaper00064339
- sec-11: (RNAi) WBPaper00024497
- frm-10: (RNAi) WBPaper00004651
- ben-1: (RNAi) WBPaper00029258
- cfim-1: (RNAi) WBPaper00004651
- prdx-2: (RNAi) WBPaper00004651
- nlp-17: (RNAi) WBPaper00024497
- ham-3 (SWI/SNF chromatin-remodeling accessory subunit 1): (RNAi) WBPaper00029258
- ntl-2.1: (RNAi) WBPaper00029258
- ego-2: (RNAi) WBPaper00024497
- mff-2: (RNAi) WBPaper00036429
- F10D11.6: (RNAi) WBPaper00029258
- rpl-3: (RNAi) WBPaper00005654
- rps-26 (Small ribosomal subunit protein eS26): (RNAi) WBPaper00064339
- sex-1: (RNAi) WBPaper00029258
- emb-5: (RNAi) WBPaper00005654
- apy-1: (RNAi) WBPaper00031456
- snr-2: (RNAi) WBPaper00064339
- copg-1: (RNAi) WBPaper00004651; (RNAi) WBPaper00005654; (RNAi) WBPaper00042204
- nsf-1: (RNAi) WBPaper00064339
- M106.6: (RNAi) WBPaper00024497
- tin-10: (RNAi) WBPaper00024877
- VM106R.1: (RNAi) WBPaper00024497
- syx-5: (RNAi) WBPaper00005654; (RNAi) WBPaper00024497
- nosr-1: (RNAi) WBPaper00004651
- cox-6C: (RNAi) WBPaper00029258
- clh-2: (RNAi) WBPaper00004651
- vab-10: (RNAi) WBPaper00040284; (RNAi) WBPaper00064339
- rps-15A: (RNAi) WBPaper00005654; (RNAi) WBPaper00029008
- K11H12.12: (RNAi) WBPaper00005654
- let-92: (RNAi) WBPaper00024497
- atp-3: (RNAi) WBPaper00064339
- rpl-23: (RNAi) WBPaper00005654
- rbm-42: (RNAi) WBPaper00024497; (RNAi) WBPaper00029258
- crim-1: (RNAi) WBPaper00004651
- ran-1: (RNAi) WBPaper00005654
- rfip-2: (RNAi) WBPaper00004651
- rpl-17: (RNAi) WBPaper00064339
- ceh-24: (RNAi) WBPaper00024497; (RNAi) WBPaper00029258
- cyp-42A1 (Cytochrome P450 4V2): (RNAi) WBPaper00029258
- mdt-19: (RNAi) WBPaper00029258
- tcer-1: (RNAi) WBPaper00029258
- tat-4: (RNAi) WBPaper00029258
- let-765: (RNAi) WBPaper00031057
- mdt-15: (RNAi) WBPaper00005654; (RNAi) WBPaper00024497
- fahd-1: (RNAi) WBPaper00029258
- ama-1: (RNAi) WBPaper00005654
- rpt-5: (RNAi) WBPaper00064339
- let-418: (RNAi) WBPaper00031057
- copd-1: (RNAi) WBPaper00005654
- sdz-28: (RNAi) WBPaper00029258
- rpl-9: (RNAi) WBPaper00005654
- F48A9.6: (RNAi) WBPaper00024497
- C47E12.2: (RNAi) WBPaper00005654
- nuo-6: (RNAi) WBPaper00029258
- rpn-1: (RNAi) WBPaper00005654
- rps-16: (RNAi) WBPaper00005654
- lgc-46: (RNAi) WBPaper00005654
- ZK1248.11: (RNAi) WBPaper00029258
- ubc-9: (RNAi) WBPaper00004651
- lsm-6: (RNAi) WBPaper00032287
- pat-3: (RNAi) WBPaper00005654
- myrf-1: (RNAi) WBPaper00004651; (RNAi) WBPaper00005654; (RNAi) WBPaper00005487
- lsm-1 (U6 snRNA-associated Sm-like protein LSm1): (RNAi) WBPaper00029258
- nspb-2: (RNAi) WBPaper00005654
- csc-1 (Chromosome segregation and cytokinesis defective protein 1): (RNAi) WBPaper00029258
- F56C9.12: (RNAi) WBPaper00024497; (RNAi) WBPaper00029258
- mig-38: (RNAi) WBPaper00005654
- ssl-1: (RNAi) WBPaper00031057
- sec-61.A (Translocon Sec61/SecY plug domain-containing protein): (RNAi) WBPaper00004651
- fib-1: (RNAi) WBPaper00005654
- C27F2.4 (Methyltransferase BUD23): (RNAi) WBPaper00004651
- Y71F9AM.7: (RNAi) WBPaper00004651
- sec-23: (RNAi) WBPaper00005654
- nspb-3: (RNAi) WBPaper00005654
- gut-2: (RNAi) WBPaper00032287
- Y111B2A.35 (ncRNA): (RNAi) WBPaper00031057
- sly-1: (RNAi) WBPaper00005654
- sco-1: (RNAi) WBPaper00029258
- mlt-9 (MAM domain-containing protein): (RNAi) WBPaper00005654
- dis-3: (RNAi) WBPaper00004651
- Y57E12AL.6: (RNAi) WBPaper00004651
- ubc-1: (RNAi) WBPaper00024497; (RNAi) WBPaper00029258
- taf-5: (RNAi) WBPaper00005599
- snu-13: (RNAi) WBPaper00005654
- ZK1127.4 (Protein BCCIP homolog): (RNAi) WBPaper00029258
- C25H3.7: (RNAi) WBPaper00029258
- his-41: (RNAi) WBPaper00029258
- rbbp-5: (allele) WB:WBVar00252138
- hlh-15: (allele) WB:WBVar00250749
- ceh-86: (RNAi) WBPaper00029258
- K11H12.13: (RNAi) WBPaper00005654
- mek-2: (RNAi) WBPaper00029258
- taf-1: (RNAi) WBPaper00029258
- epc-1: (RNAi) WBPaper00004651
- gpc-2: (RNAi) WBPaper00029258; (RNAi) WBPaper00054747
- ceh-27: (RNAi) WBPaper00029258
- ivph-3: (RNAi) WBPaper00004651
- cdc-48.3: (RNAi) WBPaper00024497; (RNAi) WBPaper00029258
- smn-1: (RNAi) WBPaper00004651; (RNAi) WBPaper00024497
- ser-3: (RNAi) WBPaper00029258
- pfd-2: (RNAi) WBPaper00029258
- aps-1: (RNAi) WBPaper00005654
- K03B4.1: (RNAi) WBPaper00029258
- nhr-23: (RNAi) WBPaper00064339
- chp-1: (RNAi) WBPaper00024497
- bet-1: (RNAi) WBPaper00024497; (RNAi) WBPaper00029258
- prx-6: (RNAi) WBPaper00004651
- aldo-2: (RNAi) WBPaper00005654
- tag-267: (RNAi) WBPaper00029258
- copa-1: (RNAi) WBPaper00064339
- rpn-2: (RNAi) WBPaper00005654
- dars-1: (RNAi) WBPaper00005654
- snr-5: (RNAi) WBPaper00005654; (RNAi) WBPaper00032287
- mel-11: (RNAi) WBPaper00024497
- prp-21 (uncharacterized protein): (RNAi) WBPaper00005654; (RNAi) WBPaper00032287
- elo-2: (RNAi) WBPaper00005728
- rps-29: (RNAi) WBPaper00005654
- Y71F9AM.9: (RNAi) WBPaper00004651
- dpy-22: (allele) WBPaper00001011
- toc-1: (RNAi) WBPaper00004651
- mig-6: (RNAi) WBPaper00024497
- Y71H2B.12: (RNAi) WBPaper00029258
- syp-2: (RNAi) WBPaper00029258
- unc-112: (RNAi) WBPaper00040284
- T10B5.3: (RNAi) WBPaper00029258
- arp-11: (RNAi) WBPaper00029258
- F15D3.4: (RNAi) WBPaper00004651
- mua-3: (RNAi) WBPaper00005654; (RNAi) WBPaper00040284
- sca-1 (Calcium-transporting ATPase): (RNAi) WBPaper00004651; (RNAi) WBPaper00005654; (RNAi) WBPaper00024497
- ulp-2: (RNAi) WBPaper00029258
- snr-7: (RNAi) WBPaper00004402; (RNAi) WBPaper00006395; (RNAi) WBPaper00024497; 2 more
- nspb-4: (RNAi) WBPaper00005654
- sqt-3 (Collagen triple helix repeat protein;Cuticle collagen 1): (RNAi) WBPaper00024497
- Y92C3B.4: (RNAi) WBPaper00029258
- sams-1: (RNAi) WBPaper00004651
- npp-20: (RNAi) WBPaper00024497
- rad-9: (allele) WBPaper00000565
- ent-1: (RNAi) WBPaper00004651
- nlp-40: (RNAi) WBPaper00004651
- F23F1.5: (RNAi) WBPaper00005654
- mup-4: (RNAi) WBPaper00005654; (RNAi) WBPaper00040284
- ZC395.4: (RNAi) WBPaper00004651
- F42C5.9: (RNAi) WBPaper00005654
- uaf-2: (RNAi) WBPaper00005654
- rpt-3 (putative 26S proteasome regulatory subunit 6B): (RNAi) WBPaper00005654
- rog-1: (RNAi) WBPaper00004651
- cyk-1: (RNAi) WBPaper00029258
- pha-1 (F-box domain-containing protein;FTH domain-containing protein): (RNAi) WBPaper00029258
- mtr-4: (RNAi) WBPaper00024497; (RNAi) WBPaper00031057
- mrpl-23: (RNAi) WBPaper00029258
- nobh-1: (RNAi) WBPaper00005654
- unc-15: (RNAi) WBPaper00024497; (RNAi) WBPaper00029258
- nmt-1: (RNAi) WBPaper00005654
- arf-5: (RNAi) WBPaper00029258
- kdp-1: (RNAi) WBPaper00004651
- rps-24: (RNAi) WBPaper00005654
- F23H12.5: (RNAi) WBPaper00004651
- rpl-36: (RNAi) WBPaper00005654
- eif-2gamma (protein-synthesizing GTPase): (RNAi) WBPaper00064339
- rpl-15: (RNAi) WBPaper00005654
- ahcy-1: (RNAi) WBPaper00024497
- vps-28: (RNAi) WBPaper00024497; (RNAi) WBPaper00029258
- utp-14: (RNAi) WBPaper00004651
- lmn-1: (RNAi) WBPaper00029258
- ndk-1: (RNAi) WBPaper00029258
- T27C4.7: (RNAi) WBPaper00029258
- abi-1: (RNAi) WBPaper00029258
- npp-2: (RNAi) WBPaper00029258
- tbc-17: (RNAi) WBPaper00004651
- hil-6: (RNAi) WBPaper00029258
- F53G12.12: (RNAi) WBPaper00064339
- F57B9.3: (RNAi) WBPaper00031057
- rpt-4: (RNAi) WBPaper00005654
- Y111B2A.36: (RNAi) WBPaper00031057
- mix-1: (RNAi) WBPaper00024497
- rad-8: (allele) WBPaper00000565
- pars-1: (RNAi) WBPaper00005654
- wdr-12: (RNAi) WBPaper00005599; (RNAi) WBPaper00024497; (RNAi) WBPaper00036429
- ubc-12: (RNAi) WBPaper00004402
- elo-5: (RNAi) WBPaper00024532
- rgr-1: (RNAi) WBPaper00031057
- snpc-4: (RNAi) WBPaper00026635
- orc-2: (RNAi) WBPaper00024497
- pitr-1: (RNAi) WBPaper00004651
- inx-19: (RNAi) WBPaper00004651
- laat-1: (RNAi) WBPaper00024497
- tufm-2: (RNAi) WBPaper00004651
- rpa-2: (RNAi) WBPaper00033449
- hel-1: (RNAi) WBPaper00005654; (RNAi) WBPaper00031057
- pas-5: (RNAi) WBPaper00064339
- ddx-15: (RNAi) WBPaper00031057
- K09H9.11: (RNAi) WBPaper00031057
- C09G4.4: (RNAi) WBPaper00005654
- dnj-21: (RNAi) WBPaper00029258
- cdc-6 (Cell division control protein): (RNAi) WBPaper00029258
- skn-1: (RNAi) WBPaper00029258
- rpt-1: (RNAi) WBPaper00005654
- apb-1: (RNAi) WBPaper00005654; (RNAi) WBPaper00024497
- ruvb-2: (RNAi) WBPaper00005599; (RNAi) WBPaper00031057
- hrg-2: (RNAi) WBPaper00029258
- rsr-1: (RNAi) WBPaper00004651
- F23B12.4: (RNAi) WBPaper00024497
- ifa-3: (RNAi) WBPaper00024497
- hlh-16: (allele) WBPaper00039859
- T23D8.3: (RNAi) WBPaper00029258; (RNAi) WBPaper00064339
- nspb-1: (RNAi) WBPaper00005654
- bckd-1B (2-oxoisovalerate dehydrogenase subunit beta, mitochondrial): (RNAi) WBPaper00029258
- rpoa-2: (RNAi) WBPaper00004651
- F57B10.8: (RNAi) WBPaper00029258
- efl-3: (RNAi) WBPaper00033449
- F10G2.2: (RNAi) WBPaper00024497
- egl-35: (allele) WB:WBVar00089680
- cra-1: (RNAi) WBPaper00005654
- B0250.7: (RNAi) WBPaper00005654
- gpa-17: (RNAi) WBPaper00024497
- eif-4A3: (RNAi) WBPaper00031057
- par-6: (RNAi) WBPaper00029258
- acs-1: (RNAi) WBPaper00005654
- duo-1: (RNAi) WBPaper00029258
- ldb-1 (LIM domain-binding protein 1;LIM interaction domain-containing protein): (RNAi) WBPaper00029258
- hpo-34: (RNAi) WBPaper00004651
- T22H9.1: (RNAi) WBPaper00029258
- vha-17 (V-type proton ATPase subunit e): (RNAi) WBPaper00005654
- mcm-2: (RNAi) WBPaper00031057
- dnj-25: (RNAi) WBPaper00033449
- dpy-28: (allele) WB:WBVar00275284
- trd-1: (RNAi) WBPaper00004651
- ire-1: (RNAi) WBPaper00005044
- cdc-37: (RNAi) WBPaper00029258
- tads-1: (RNAi) WBPaper00004402
- kbp-1: (RNAi) WBPaper00029258
- exos-1: (RNAi) WBPaper00004651
- T07A9.14 (Small ribosomal subunit protein eS24): (RNAi) WBPaper00005654
- ddx-46: (RNAi) WBPaper00031057
- pri-2: (RNAi) WBPaper00042204
- csn-1: (RNAi) WBPaper00004651; (RNAi) WBPaper00029258
- F48G7.5: (RNAi) WBPaper00004651
- egl-30: (RNAi) WBPaper00029258
- swsn-4: (RNAi) WBPaper00031057
- T24H7.8: (RNAi) WBPaper00029258
- rbm-25: (RNAi) WBPaper00004651
- rps-23: (RNAi) WBPaper00005654
- lpl-1: (RNAi) WBPaper00004651
- ins-17: (RNAi) WBPaper00005654
- ruvb-1: (RNAi) WBPaper00031057
- san-1: (allele) WB:WBVar00241260; (RNAi) WBPaper00029258
- sox-2: (RNAi) WBPaper00029258
- C06A1.9: (RNAi) WBPaper00026635
- T04G9.4: (RNAi) WBPaper00005654
- nduf-9 (NADH dehydrogenase): (RNAi) WBPaper00005654
- lin-14: (RNAi) WBPaper00004651
- eat-6: (RNAi) WBPaper00040284
- bcf-1: (RNAi) WBPaper00004651
- hpx-2: (RNAi) WBPaper00004651
- eif-2Bbeta: (RNAi) WBPaper00029258
- lpd-2: (RNAi) WBPaper00024532
- htz-1 (Histone H2A.V): (RNAi) WBPaper00029258
- mrpl-41: (RNAi) WBPaper00004651
- sec-8: (RNAi) WBPaper00029258
- eas-1: (RNAi) WBPaper00029258
- prp-38: (RNAi) WBPaper00005654
- rps-11: (RNAi) WBPaper00005654
- T23B12.13: (RNAi) WBPaper00005654
- lpd-6: (RNAi) WBPaper00004651
- cel-1: (RNAi) WBPaper00024497
- dct-18: (RNAi) WBPaper00005654
- chtl-1: (RNAi) WBPaper00029258
- unc-59 (Septin): (RNAi) WBPaper00029258
- rps-19: (RNAi) WBPaper00064339
- pek-1: (RNAi) WBPaper00005044
- rpl-18: (RNAi) WBPaper00005654
- pgs-1: (RNAi) WBPaper00004651
- Y102A11A.3: (RNAi) WBPaper00004651
- trt-1: (allele) WBPaper00039859
- F10E7.6: (RNAi) WBPaper00005654
- B0250.19: (RNAi) WBPaper00005654
- vps-11 (Vacuolar protein sorting-associated protein 11 homolog): (RNAi) WBPaper00029258
- D2096.6: (RNAi) WBPaper00029258
- gsa-1: (RNAi) WBPaper00024497; (RNAi) WBPaper00064339
- T25C12.12: (RNAi) WBPaper00004651
- sucg-1: (RNAi) WBPaper00004651
- nspd-5: (RNAi) WBPaper00004651
- tmem-131: (RNAi) WBPaper00024497
- ulp-1 (Sentrin-specific protease): (RNAi) WBPaper00004651
- sft-4: (RNAi) WBPaper00029258
- rab-7: (RNAi) WBPaper00029258
- let-355: (RNAi) WBPaper00006395; (RNAi) WBPaper00031057
- egl-46: (RNAi) WBPaper00004651
- C48B6.2 (U3 small nucleolar ribonucleoprotein imp3): (RNAi) WBPaper00029258
- Y52B11A.10: (RNAi) WBPaper00004651
- osr-1: (RNAi) WBPaper00006395
- T27F6.6: (RNAi) WBPaper00004402
- nspb-5: (RNAi) WBPaper00005654
- ZC434.4: (RNAi) WBPaper00024497
- pfk-1.2: (RNAi) WBPaper00004651
- Y119D3B.21: (RNAi) WBPaper00004651
- C05C8.7: (RNAi) WBPaper00005654
- pqn-59: (allele) WB:WBVar00251761; (RNAi) WBPaper00024497
- B0412.7: (RNAi) WBPaper00005654
- cct-8: (RNAi) WBPaper00005654
- mpk-1 (Mitogen-activated protein kinase mpk-1): (RNAi) WBPaper00029258
- vbh-1: (RNAi) WBPaper00031057
- nex-3: (RNAi) WBPaper00024497
- evl-14: (RNAi) WBPaper00004651
- F54E7.11: (RNAi) WBPaper00005654
- rpl-18A: (RNAi) WBPaper00005654
- set-16: (RNAi) WBPaper00005654
- egl-18 (Putative transcription factor egl-18): (RNAi) WBPaper00004833
- skr-1: (RNAi) WBPaper00029258
- K12H4.5 (uncharacterized protein): (RNAi) WBPaper00029258
- rpl-35A: (RNAi) WBPaper00005654
- F26D10.24: (RNAi) WBPaper00026635
- cpar-1: (RNAi) WBPaper00029258
- tkr-3: (RNAi) WBPaper00005654
- fipr-1 (FIP (Fungus-Induced Protein) Related): (RNAi) WBPaper00004651
- rpb-12 (DNA-directed RNA polymerases I, II, and III subunit RPABC4): (RNAi) WBPaper00029258
- pbs-5 (Proteasome subunit pbs-5): (RNAi) WBPaper00064339
- C37C3.2: (RNAi) WBPaper00004651
- F53E2.2: (RNAi) WBPaper00024497
- cyk-4: (RNAi) WBPaper00005654
- rpb-7: (RNAi) WBPaper00024497

Identifier: WBPhenotype:0000032
Parent terms: is a growth variant
